# E2F4 (E2F transcription factor 4)

Organism: Homo sapiens
Source: ChEA3 tissue library, breast
Content: genes co-expressed with the factor in samples of this tissue

Co-expressed genes (300):
EDC4, CTU2, FHOD1, TATDN2, EMC9, TRPT1, DHX38, AVPR1B, NPRL2, RP11-123C5.5, RPUSD1, CLDND2, VSIG8, RP11-80I15.1, POLD1, SPINDOC, GAL3ST3, RP11-48B3.2, CTC-457E21.7, PHB1P17, CTD-2355J17.2, OR52B3P, AC073143.1, HNRNPABP1, CTD-2057J6.1,
NENFP1, MTCO1P49, RP11-678D18.1, ZNF123P, OR2F2, RP11-434J24.2, ASS1P11, RP11-572H4.1, FAM90A25P, RP11-79L9.2, RP11-63E5.1, MTND2P7, COPS5P1, AC139712.2, RP11-12D5.2, RP11-413E6.2, JKAMPP1, ACD, RP11-577N1.2, RP11-14C10.2, RSL24D1P5, RPS6P12, RP11-540B6.2, ST13P12, RPL35AP,
RP11-655M14.14, OR4A11P, FAM90A8, CICP8, ARL13A, AF241726.2, RP11-83M16.1, RP11-757O6.7, IGHVII-65-1, OR4K1, PLCE1P1, RP11-170N16.1, RP3-378P9.1, ALPG, TRPC5, FOXD4L3, RP11-622C24.1, SMTNL2, DMAC2, RP11-366M4.17, RP11-748L13.2, C16orf46, RP11-114M5.3, ACTRT2, AC006133.7,
SIGLECL1, SETP20, RP3-380C13.2, SETP6, CHMP1A, LLNLR-271C9.1, RP11-435F13.2, TEX38, SOD1P2, WFDC1, RP11-142L1.3, RP11-598O8.1, ABHD16B, RP11-19P22.7, EIF4A2P5, FP325331.1, POU3F4, TCP10L2, SLC9A5, ZNF575, XRCC3, PRPF31, RP11-107P7.1, NPHS2, EPO,
CFAP73, TBC1D10B, PRSS54, IGKV2D-19, GPS1, SLC39A2, AC138969.4, RPL7P46, TBL3, MRPL2, CTC-360J11.4, KRTAP5-6, NACC1, DPRXP4, CDC42P4, RP3-378P9.2, RP11-435I3.1, ZNF668, OR55B1P, SLC52A2, FAM47DP, TAF6L, GAPDHP15, AZGP1P2, U2AF2,
THOC6, CIZ1, RPL23AP34, GAS2L1P2, ZNF598, RP11-11M20.2, MCRS1, TCP10L, RAD23A, RP11-1O7.1, TCEA1P1, ITK, YDJC, PRDX3P1, NPIPA5, NOA1, RPS6KA4, INTS5, TRMT61A, PYROXD2, IFRD2, OR5W2, PYHIN5P, ARIH2, U82671.8,
RP11-476I15.6, RHOXF2B, STRN4, OPN1MW, KCNJ13, ZNF777, AC096579.13, SLITRK1, AC127383.1, TEX13C, SLC22A24, FARSA, SLC35H1, CH25H, VARS1, RPS8P3, URGCP-MRPS24, KRT82, DCAF15, VAC14, NELFB, RBM10, RP11-640I15.2, MAP3K11, RP11-66C24.1,
TARBP2, RPL35AP3, FBXL19, NOP9, TOMM40, DHX37, SPATA2L, RP4-663N10.2, POLR3E, DDX49, ZNF282, ARHGDIA, TRAV17, RP11-180P8.5, KLC2, TCF3, SAMD1, SLC4A2, ADRM1, KATNB1, IGHVII-49-1, GXYLT1P1, CYCSP20, DAXX, PKN3,
LDLRAD1, KB-1683C8.1, RPL8, NOC4L, RP11-308D16.1, NOC2L, TCOF1, AC005229.7, CTC-303L1.1, MOGS, DNAJB5, OR5G5P, TRIM28, PCNX3, ST13P10, FASTK, PES1, ZNF787, OR56A5, TAOK2, KAT8, NEURL4, RPL12P8, IRF2BP1, OLIG2,
SLC5A9, SNAPC4, RHOT2, MIGA2, CHERP, FCSK, EML3, TRAP1, CAPN15, RP11-218D6.3, WDR24, RNPS1, MRPS36P5, CHD5, ADISSP, RP11-823P9.3, SHKBP1, FPGS, AC008427.2, SIRT6, ZGPAT, PARP12, PSMA2P1, AAMP, RP11-456J20.2,
SNX29P1, FIZ1, FBXW5, RAVER1, ZNF965P, INTS1, MAZ, GMPPA, PUF60, ARMC6, ESRP2, MLST8, HIGD1B, SCAF1, PTPRH, CDK11B, IPO4, INPP5E, TAF6, ELMO3, CTBP1, RNF31, DDX54, RP11-114M5.1, OR10A6,
BOP1, AC018463.5, OR1J4, PGAP6, TSSC4, PPP1R2P6, DGKZ, PIEZO1, ARID3C, TAF1C, ADAT3, CYC1, CH507-236L23.4, ZNF80, RNF126, HSF1, RPL31P41, RPL21P6, RASSF7, MEN1, PACSIN3, ZSWIM5P2, REPIN1, ZFPL1, VPS9D1
